Organism: Mus musculus
Source: MSigDB 2026.2.Mm, GO biological process

Members (36):
Cst3, Rab13, Fndc3a, Rara, Atrx, Nr5a2, Ctsl, Cftr, Akap9, Flna, Adrm1, Gata4, Hsd17b4, Arid4b, Wt1, Sox8, Inhba, Gja1, Nup210l, Nr0b1, Tcf21, Safb2, Arid4a, Axdnd1, Sox3,
Fshr, Il1a, Icam1, Ntrk1, Map7, Sox9, Gata1, Sgms1, Dmrt1, Fer, Scx

Gene set: GOBP_SERTOLI_CELL_DIFFERENTIATION
Sertoli cell differentiation
Exact source: GO:0060008
